Organism: Homo sapiens
Source: Harmonizome dataset GO Molecular Function Annotations 2023
Set type: molecular function
Association: gene-molecular function associations from curated gene annotations
Measurement: association by literature curation

Genes (19):
ITPR1 RASA3 P2RX4 CLU ITPR3 TRPA1 GRIN2A GRIN2D TRPV1 GRIN2C GRIN1 RYR3 MCOLN1 GRIN2B RYR2 TRPM5 TRPM8 TRPM4 RYR1

Gene list: ligand-gated calcium channel activity
Link: http://amigo.geneontology.org/amigo/term/GO:0099604
